megalencephalic leukoencephalopathy with subcortical cysts 2B
Danio rerio, Alliance of Genome Resources disease annotations

A megalencephalic leukoencephalopathy with subcortical cysts characterized by infantile-onset macrocephaly and mildly delayed motor development associated with white matter abnormalities that improve with age, and sometimes mental retardation that has material basis in heterozygous mutation in the HEPACAM gene on chromosome 11q24.

Identifier: DOID:0080317
Synonyms: MLC2B; remitting megalencephalic leukoencephalopathy with subcortical cysts 2B, with or without impaired intellectual development; remitting megalencephalic leukoencephalopathy with subcortical cysts 2B, with or without intellectual disability; remitting megalencephalic leukoencephalopathy with subcortical cysts 2B, with or without mental retardation
Parent terms: is a autosomal dominant disease; is a megalencephalic leukoencephalopathy with subcortical cysts; is a intellectual disability
Evidence codes: IEA electronic annotation

Associated genes (2):
- hepacama (hepatic and glial cell adhesion molecule a): implicated via orthology, IEA based on HEPACAM (Hsa)
- hepacamb (hepatic and glial cell adhesion molecule b): implicated via orthology, IEA based on HEPACAM (Hsa)
